Organism: Mus musculus
Source: Enrichr library Allen Brain Atlas
Set type: genes expressed above or below the brain average in a brain structure
Resource: http://www.brain-map.org/

Up-regulated or higher (301):
Vasn, Zfp82, Sp110, Lrrc32, Iglon5, Appl2, Dusp10, C9ORF9, KRTAP13-2, Rnf19b, Als2, Pla2g2e, Erc1, Ca4, Adgrf2, Psd2, Pon3, Tbx10, Them4, Ctdsp1, Arhgap5, Klk4, Dao, Mesp2, Fshr,
Grid2, Zmiz1, Ahr, Fam3b, Dap, Pcp2, CCL3L3, Grm4, Trpc3, Gng13, Neurod1, Rab5c, Tmem91, Hipk2, Ski, Otog, ZNF717, Atxn7l1, Lrrc18, Trip13, Cyth3, Mnat1, Acsbg1, Naa30, Mpp7,
Zbtb44, Grin2c, Plag1, Kif16b, C20ORF173, C8ORF76, Zfp846, Asph, Phactr4, Rab43, Pim1, Mtus1, H4c16, Arhgap31, Fem1c, Il16, Tmem41a, Cbln3, Pepd, Plxdc1, Hey2, Pelp1, Zfp687, Stmn2, Specc1,
Ptprz1, Ankrd53, Tjp2, Kcnt1, Phc2, Foxp4, Stk36, Kcna10, Patl1, Txndc2, Slc9a3, Ptprm, Corin, Hbegf, Gdf10, Antxrl, Astn2, Inpp5b, Cdh15, Stk17b, Coro2b, Exph5, Spry4, Slc16a11, Foxp3,
Atp2a3, Nbr1, Dmrtb1, Cabyr, Cd37, Ptpn22, Snai1, Mmp25, Rps6ka1, Itpripl2, B3galnt2, Etv4, Sox14, Unc13d, Ly6d, Ablim1, C1ORF21, Pkp3, C6ORF136, Tmem89, Paqr6, Selenom, Hsd11b1, St3gal2, Bhlha9,
Smc1b, Dusp5, Tmem154, Marchf4, Cdkn1b, Brms1, Catsper1, Hepacam, Zfp36l1, A2m, Adck2, Fam117a, Wdr36, Cadm3, Taf7l, Fam107a, Wscd2, Strc, Gfm2, Rdh11, Dgkd, Bdkrb1, C9ORF131, Il2rb, Opn3,
Chn2, Pax6, Pspc1, Gpr33, C3ORF58, Ppp6r2, Git2, Kcnc1, Cdc42ep4, Lgi4, Lnx2, Slc22a4, Selenon, Xcr1, C14ORF39, Pcdhga8, Cep76, Chd7, Pla2g2f, Pex10, Fabp2, Tmem145, Foxa2, Acot2, Hif3a,
Wiz, Aff1, Pycr1, Or51b6, Cd300a, Atn1, Slc4a4, Rfx4, Dpf3, Nfe2, Snrk, Bpifa2, Arhgap33, Tor3a, Odf2, Tnc, Fam107b, Htr1b, Pcdhgc3, Nobox, Metrn, Stap2, Slc1a6, Spata22, Fgf7,
Cnksr3, Dgkk, Tmem177, Card6, Pxk, Kcnk10, Btg1, Serpinb9, Ptprb, Boc, Tex261, Zic1, Foxh1, Bpifb2, Zic2, Rgl3, Mybpc3, Pogk, Mpeg1, Abcb10, Lcat, Nipal4, Pde5a, Ttll5, Pou5f1,
Tmem225, Galnt13, Reln, Ptprr, Fnbp1, Kitl, Nat8b-ps, Unk, Or8i2, Gja5, Lgr6, Pcgf2, Ptpn21, Slc20a2, Gprc5c, Serpini2, Lefty2, Cbln1, Isx, Zbtb46, Rai2, Kcnk1, Ptch1, Asb2, Rnf43,
Tmem234, Pcdhgb4, Casq2, En2, Pcsk6, Rtel1, Slc35c1, Max, Ltbp2, Gpr63, LOC100507656, Cherp, Col18a1, Nkain4, B3gnt5, KIAA0247, Prag1, Vwa5b1, Timp4, Pitpnm1, Cep295nl, KIAA2026, Slc9a5, Mpzl1, Muc6,
Saxo2, Smarcd2, Rasal3, Mmp24, Dnm3, Syvn1, A4gnt, Ca7, Clec16a, Sp7, Syne1, Prex2, St8sia2, Ankrd22, Tex13a, Arl11, Wnt3, C18ORF25, Zfp219, Gabra6, Icmt, Lgr4, Arap1, Prdm16, Ubn2,
Lhx1

Down-regulated or lower (300):
Hap1, Trim2, Senp7, Rps6ka4, Paip2, Fsd1, Ankrd10, Cops6, Sumo1, Trerf1, Zfyve16, Cpsf2, Necab2, Mest, Cdk9, Ccdc124, Chrna7, Slc25a12, Rps28, Wdr35, Eif3d, Enah, Btrc, Cspg5, C11ORF73,
Rps7, Ppp1r1a, Map6d1, Myl6, Shc3, Ralyl, C17ORF80, Pam, Pfdn5, Zbtb1, Pamr1, Ttll1, Clta, Reep5, Donson, Trim63, Cpne6, Stard3nl, Phax, Rab27b, Tcea2, Ttc14, Sgsm1, Zfp661, Nipal3,
Csmd3, Rps25, Lta4h, Lancl1, Ntpcr, Hspa2, Bhlhb9, Eml2, Rps23, Stip1, Ddhd1, Shoc2, Vgf, Fcgr2b, Prkar1b, Stau2, Nxf1, Cd200, Tsn, Ipo4, Arpc1a, Dnajc13, Thap4, Brd8, Keap1,
Sema3c, Rps21, Rpl10, Fdps, Ralbp1, Uqcrc1, Stard4, Rps8, Ppia, Sult4a1, H2az1, Sdf4, Ap2a2, HMP19, Lmna, Snapc1, Amotl1, Sec61a2, Stx16, Slc25a11, Drc3, Nme5, Tctn3, Jpt1, Kdm4b,
Rpl8, Arf5, Ly6h, Pak3, Ankrd11, Rpf2, Cep170, Blvra, Vps35, Vstm2b, Rps16, Rars1, Trp53bp1, Cox19, Utp4, Usp11, Dpysl2, Pcyox1, Rpl6, Mycbp2, Bdnf, Prkacb, Lmod3, Cox7a2l, Stx1a,
Smurf1, Rab2a, Cdkn2c, Naca, Flot2, Nsfl1c, Pja1, Begain, Kif1a, Pld3, Exosc5, Rnpep, Fzr1, Cntnap2, Col6a2, Cacna1h, Akt1, Pdlim7, Bex3, Carmil3, Tmem59, Trex1, Hoxc6, Fstl5, Zcchc12,
Entpd1, Evl, Nxph1, Kidins220, Cmas, Pgrmc1, Mtch1, Zwint, Rpl5, Pcdh11x, Oaz1, Phf12, Stmn1, Lbx1, Fcho2, Atp8b2, Zdbf2, Aurkaip1, Prmt1, Ids, C3ORF67, Resp18, Bmpr2, Nol3, Rps6,
Olfm2, Slc7a4, Rpl15, Slc6a7, Nop56, Slc22a17, Arhgef1, St8sia3, Erh, Ttc7, Htatip2, Dbnl, Amfr, Swi5, Cbln2, Map2k4, Ap2m1, Vcp, Tsc22d1, Akap11, Wrnip1, Hdac3, Syngr3, Erlin1, Rgs4,
Kctd4, Tmem179, Pcdh19, Prelid1, Rcn2, Fam171b, Cartpt, Elp3, Pcsk1n, Cstf2, Nfrkb, Snca, Spcs2, Fto, Tceal6, Fam50a, Grin3a, Dkk3, Tppp, Tceal9, Ift172, Gtpbp4, Gps1, Capn7, Tbc1d14,
Rpl23, Rps11, Cdh13, ZNF483, Alg5, S100pbp, Ssbp4, Actr10, Abcd1, Cacna1b, Atp6ap1, Camta1, Ran, Snurf, Mmachc, Oprl1, Crtac1, Ptprn, Cacna2d1, Ube3a, Lrrc7, Rpl35a, Hectd2, Anapc5, Chd5,
Etnk1, Rpl27a, Sntg1, Eif3h, Mospd3, Rasgrf2, Crhbp, Nicn1, Gabrg3, Smyd2, Hirip3, Tsen34, Tro, Chsy3, Wsb1, Dynll1, Uchl1, Creg2, Ica1l, Arnt2, Hsph1, Fbxo25, Ptp4a3, Cer1, Wdr47,
Atp6v1h, Csnk1e, Chrna2, Neto1, Dbn1, Fcho1, Copg2, Tfcp2, Mapk8ip3, Matk, Mak, Ttc3, Wdr6, Sart3, Cab39, Dhx9, Gabra3, Oscp1, L1cam, Galntl6, Rpl7a, Hdgfl2, Ylpm1, Scoc, Txndc5

Gene list: cerebellar white matter
